# DDX58

Organism: Homo sapiens
Source: Harmonizome dataset Pathway Commons Protein-Protein Interactions
Set type: interacting protein
Association: protein-protein associations from low-throughput or high-throughput protein-protein interaction data
Measurement: association by data aggregation

DEAD (Asp-Glu-Ala-Asp) box polypeptide 58. DEAD box proteins, characterized by the conserved motif Asp-Glu-Ala-Asp (DEAD), are putative RNA helicases which are implicated in a number of cellular processes involving RNA binding and alteration of RNA secondary structure. This gene encodes a protein containing RNA helicase-DEAD box protein motifs and a caspase recruitment domain (CARD). It is involved in viral double-stranded (ds) RNA recognition and the regulation of immune response. [provided by RefSeq, Jul 2008] (NCBI Entrez Gene Database, 23586)

Genes (203):
RNF125 USP3 USO1 ENO1 UBA7 UBE2D2 SET ACTN1 GSK3B UBE2D1 TSPAN6 SEPTIN7 LASP1 FNTA PPP2R1A CYLD COPB1 ARL2 ZC3HAV1 TAF1 C11ORF48 AP2B1 IKBKE ARF1 STIP1
STAT1 ACTG1 PPP5C USP4 CFL1 IKBKG SH3GL2 CAND1 LDHB SNX1 RAB15 TFRC ISG15 UBE4A RAB7A RAI14 LGALS4 CASP8 FLNB CASP10 PPL RAC2 RAC1 TRAF6 USP21
KPNB1 SPTAN1 DHX58 THAP12 MSN UBXN1 SEC31A XPO7 PRKCB CD46 ATP6V1E1 RAB5C GAPDH MYL6B UBC PCNA AP3S1 AHNAK RNF135 ACTN4 LDHA DDX3X DYNC1H1 IFRD1 XPO4
TRAF2 UBQLN2 WRNIP1 MEX3C PHGDH ANXA2 CD9 HNF4A ATP6V1B2 PPP1CA OTUD5 SRP68 SELENBP1 GPA33 UBQLN1 PRKCG SETD3 CSE1L RPS27A IPO5 VSNL1 CHUK TRIM28 PDCD10 ZWILCH
TRIM25 MYC UBE2K CSK CLTC RIPK2 RACK1 EHD1 USP18 RDX MYL6 PLEC UBE2D3 KIF5B HERC5 MBP TRIM32 PRKDC TRIM26 ANXA11 ANP32B CAPZA2 MAPK3 PLAA KLC1
DNM1L RAB5B SRC ACTB APEX1 MYH14 TBK1 SRP14 BAG6 AXIN1 STING1 OAS3 NLRX1 MX1 FLNA USP41P SPTBN1 SEPTIN9 SART3 TRAF3 ATG5 NCAPG ARHGDIB SEPTIN2 CAPZA1
PLCB3 ATP6V1C1 EPB41L2 MAVS UBA52 MYH9 UBE2O DNM2 WNK1 XPOT PDS5A COMMD5 RAN TKFC SRP72 ONECUT1 CYFIP1 XPO1 FLNC ATP6V1A TNPO1 IQGAP2 SNX2 TPM3 EHD4
UBE2L6 IKBKB TLN1 IQGAP1 STX3 FCSK RNF31 PPP2R2A PRKCA AP3D1 IRF7 RAB11A NLRC5 RBCK1 UBE2E2 MAX IRF3 XPO5 ATG12 RCC2 MAPK1 HECTD3 PKM KHDRBS1 EZR
CSNK2A1 CHMP2A COPZ1

Link: http://www.ncbi.nlm.nih.gov/gene/23586
